GSK2288359
Homo sapiens, Probes & Drugs

Targets (5):
- AURKA (aurora kinase A): biochemical pActivity 5.1
- AURKB (aurora kinase B): biochemical pActivity 5.8
- COQ8A (coenzyme Q8A): inhibitor; biochemical pActivity 5.96
- PDPK1 (3-phosphoinositide dependent protein kinase 1): inhibitor; biochemical pActivity 6.9
- ROCK1 (Rho associated coiled-coil containing protein kinase 1): biochemical pActivity 5.5
